Elevated hepatic iron concentration
Homo sapiens, Human Phenotype Ontology gene annotations

An increased level of iron in liver tissues.

Identifier: HP:0012465
Synonyms: Increased iron concentration in liver; Increased liver iron level
Parent terms: is a Abnormal hepatic iron concentration

Genes with this phenotype in their diseases (13):
- TFR2 (transferrin receptor 2): TFR2-related hemochromatosis (ORPHA:225123, frequent)
- PIGA (phosphatidylinositol glycan anchor biosynthesis class A): multiple congenital anomalies-hypotonia-seizures syndrome 2 (OMIM:300868); NEURODEVELOPMENTAL DISORDER WITH EPILEPSY AND HEMOCHROMATOSIS (OMIM:301072, 1/1)
- FOCAD (focadhesin): liver disease, severe congenital (OMIM:619991, 3/14)
- CP (ceruloplasmin): Aceruloplasminemia (ORPHA:48818, frequent)
- FARS2 (phenylalanyl-tRNA synthetase 2, mitochondrial): combined oxidative phosphorylation defect type 14 (OMIM:614946, 1/1)
- HBB (hemoglobin subunit beta): Beta-thalassemia intermedia (ORPHA:231222, occasional)
- FTL (ferritin light chain): Genetic hyperferritinemia without iron overload (ORPHA:254704)
- SLC11A2 (solute carrier family 11 member 2): microcytic anemia with liver iron overload (OMIM:206100, 1/1)
- STEAP3 (STEAP3 metalloreductase): Severe congenital hypochromic anemia with ringed sideroblasts (ORPHA:300298, frequent); severe congenital hypochromic anemia with ringed sideroblasts (OMIM:615234, 3/3)
- FTH1 (ferritin heavy chain 1): hemochromatosis type 5 (OMIM:615517, 1/1)
- BCS1L (BCS1 ubiquinol-cytochrome c reductase complex chaperone): GRACILE syndrome (ORPHA:53693, very frequent)
- BMP6 (bone morphogenetic protein 6): iron overload, susceptibility to (OMIM:620121)
- GLRX5 (glutaredoxin 5): sideroblastic anemia 3 (OMIM:616860)
